# transferase complex

Organism: Sus scrofa
Source: Gene Ontology annotations
Aspect: cellular component
Further genes annotated only to more specific terms: 796
Evidence codes: IEA electronic annotation

A protein complex capable of catalyzing the transfer of a group, e.g. a methyl group, glycosyl group, acyl group, phosphorus-containing, or other groups, from one compound (generally regarded as the donor) to another compound (generally regarded as the acceptor).

Genes annotated directly: part of, IEA (8):
UFL1, QTRT1, THG1L, ATG5, SEPSECS, WDR77, DDRGK1, PIAS4

Identifier: GO:1990234
Parent terms: is a catalytic complex
Child terms with annotated genes: ubiquitin ligase complex (290); EKC/KEOPS complex (7); glycosylphosphatidylinositol-N-acetylglucosaminyltransferase (GPI-GnT) complex (7); palmitoyltransferase complex (11); CAAX-protein geranylgeranyltransferase complex (2); glycine cleavage complex (7); protein farnesyltransferase complex (2); Rab-protein geranylgeranyltransferase complex (3); oligosaccharyltransferase complex (16); fatty acid elongase complex (1); protein N-acetylglucosaminyltransferase complex (1); ubiquitin conjugating enzyme complex (4); mannosyltransferase complex (6); 4-aminobutyrate transaminase complex (1); polyprenyl diphosphate synthase complex (3); Atg12-Atg5-Atg16 complex (5); methyltransferase complex (89); fatty acid beta-oxidation multienzyme complex (2); GPI-anchor transamidase complex (5); oxoglutarate dehydrogenase complex (7); methionine adenosyltransferase complex (1); transferase complex, transferring phosphorus-containing groups (251); SUMO ligase complex (7); tRNA-guanine transglycosylase complex (1); 2-(3-amino-3-carboxypropyl)histidine synthase complex (2); ATP-dependent citrate lyase complex (1); branched-chain alpha-ketoacid dehydrogenase complex (4); oxoadipate dehydrogenase complex (3); acetyltransferase complex (92); sulfurtransferase complex (8); GTPBP3-MTO1 complex (1)
